Organism: Homo sapiens
Source: Enrichr library DisGeNET
Set type: genes associated with a disease
Resource: https://www.disgenet.org

Genes (26):
CHRNG, FGFR1, ANO5, ALPL, SERPINF1, PLOD2, CHRND, COL1A2, SQSTM1, SLC34A1, GBA1, GORAB, PRKAR1A, LRP5, PRKACA, PDE8B, CHRNA1, MPV17, TIMM8A, FKBP10, NHERF1, PDE11A, YY1AP1, RUNX2, COL1A1,
NFIX

Set: Increased susceptibility to fractures
